female germline cyst
Drosophila melanogaster, FlyBase phenotype annotations (phenotypic class, or the anatomical structure affected)

A cyst of female germ cells interconnected by ring canals. Each cyst originates from a single cystoblast which divides to form 16 cyst cells. These become enveloped in a follicle cell epithelium as they pass through region 2 of the germarium. Cysts that have left the germarium are termed egg chambers.

Identifier: FBbt:00007137
Parent terms: is a germline cyst; is a female-specific anatomical entity; part of ovariole
Child terms with annotated genes: cyst cell of ovary (27); nurse cell ring canal (50); egg chamber (770); female germline 16-cell cyst (10)
Further genes annotated only to more specific terms: 748

Genes whose perturbation gives this phenotype (39):
- chic (chickadee): chic<37> PMID:7600952
- aPKC (atypical protein kinase C): aPKC<ts> (somatic clone) PMID:22223679
- Vps60 (Vacuolar protein sorting 60): Vps60<d08528-f02548> (somatic clone) PMID:24762813
- gbb (glass bottom boat): gbb<D4> (progressive) PMID:18371381
- polo (polo): polo<GFP> PMID:16971474
- Ppcs (Phosphopantothenoylcysteine synthetase): Ppcs<1>
- mys (myospheroid): mys<11> (somatic clone) PMID:17013875
- lky (leaky): lky<KO> PMID:36342916
- Usp8 (Ubiquitin specific protease 8): Usp8<KO> (germline clone) PMID:35587967
- Dcr-1 (Dicer-1): Dcr-1<Q1147X> (germline clone, oogenesis) PMID:15944714
- bru1 (bruno 1): bru1<QB> PMID:17067567
- egg (eggless): egg<1473> (germline clone, oogenesis, progressive) PMID:24485852
- Vps25 (Vacuolar protein sorting 25): Vps25<A3> (somatic clone) PMID:24762813
- vih (vihar): vih<ΔN-4> PMID:34186008; vih<ΔN-9> PMID:34186008
- Dcp-1 (Death caspase-1): Dcp-1<Prev1> (nutrition conditional) PMID:18794330
- c(2)M (crossover suppressor on 2 of Manheim): c(2)M<EP2115> (oogenesis stage S1) PMID:31107865
- Atg1 (Autophagy-related 1): Atg1<Δ3D> (germline clone, nutrition conditional) PMID:18794330
- Eip78C (Ecdysone-induced protein 78C): Eip78C<Δ31> (germline clone) PMID:25624267
- Rab11 (Rab11): Rab11<ΔFRT> (somatic clone) PMID:17715175
- hts (hu li tai shao): hts<1> (oogenesis, oogenesis) PMID:9281339
- stwl (stonewall): stwl<j6C3> PMID:35324887; stwl<262708> (P-stage) PMID:11940096
- shrb (shrub): shrb<O3> PMID:35413237
- ais (aramis): ais<f06152> PMID:35413237
- Mettl3 (Methyltransferase like 3): Mettl3<c1> PMID:21873203
- CG32814 (uncharacterized protein): eggpl<1> PMID:37603128
- sina (seven in absentia): sina<A4> (oogenesis, oogenesis) PMID:31107865
- shg (shotgun): shg<10469> (progressive) PMID:18371381; shg<R69> (progressive) PMID:18371381
- pths (porthos): pths<KG05120> PMID:35413237
- Arp3 (Actin-related protein 3): Arp3<515FC> (somatic clone) PMID:19543274
- Bruce (BIR repeat containing ubiquitin-conjugating enzyme): Bruce<E16> PMID:18794330; Bruce<E81> PMID:18794330
- aurB (aurora B): aurB<1689> PMID:23948252
- TSG101 (Tumor susceptibility gene 101): TSG101<2> (somatic clone) PMID:24762813
- dpp (decapentaplegic): dpp<hr56> (progressive) PMID:18371381; dpp<hr4> (progressive) PMID:18371381
- Rab6 (Rab6): Rab6<D23D> (germline clone) PMID:34186008
- Nhe2 (Na[+]/H[+] hydrogen exchanger 2): Nhe2<null> PMID:27821494
- grk (gurken): grk<ΔFRT> PMID:21103393
- Zfrp8 (Zinc finger protein RP-8): Zfrp8<SM206> (germline clone) PMID:24381196
- Top1 (Topoisomerase 1): Top1<77> (oogenesis, oogenesis) PMID:10885744
- egh (egghead): egh<3> (germline clone) PMID:9012507; egh<25> (germline clone) PMID:9012507; egh<9pp4> (germline clone) PMID:9012507; 2 more
